# endoplasmic reticulum quality control compartment

Organism: Rattus norvegicus
Source: Gene Ontology annotations
Aspect: cellular component
Evidence codes: IBA biological aspect of ancestor; IEA electronic annotation; ISO sequence orthology; ISS sequence or structural similarity

A subcompartment of the endoplasmic reticulum in which proteins with improper or incorrect folding accumulate. Enzymes in this compartment direct proteins with major folding problems to translocation to the cytosol and degradation, and proteins with minor folding problems to the ER, to interact with chaperon proteins.

Genes annotated directly (8):
- Calr (calreticulin): located in, IEA; ISO
- Edem1 (ER degradation enhancing alpha-mannosidase like protein 1): located in, IEA; ISO
- Edem2 (ER degradation enhancing alpha-mannosidase like protein 2): located in, IEA
- Edem3 (ER degradation enhancing alpha-mannosidase like protein 3): located in, IEA
- Ern2 (endoplasmic reticulum to nucleus signaling 2): located in, IEA; ISO
- Fbxo6 (F-box protein 6): is active in, IBA | located in, IEA; ISO
- Rhbdd1 (rhomboid domain containing 1): located in, ISS; ISO
- Syvn1 (synoviolin 1): is active in, IBA | located in, IEA; ISO

Genes annotated directly: located in, ISO (9):
- Asgr2 (asialoglycoprotein receptor 2)
- Canx (calnexin)
- Derl1 (derlin 1)
- Eif2ak3 (eukaryotic translation initiation factor 2 alpha kinase 3)
- Erlec1 (endoplasmic reticulum lectin 1)
- Herpud1 (homocysteine inducible ER protein with ubiquitin like domain 1)
- Man1b1 (mannosidase, alpha, class 1B, member 1)
- Sec61b (SEC61 translocon subunit beta)
- Sel1l (SEL1L adaptor subunit of SYVN1 ubiquitin ligase)

Identifier: GO:0044322
Synonyms: ER quality control compartment; ERQC
Parent terms: is a cellular anatomical structure; part of endoplasmic reticulum
